Gene list: sumomodified
Species: Homo sapiens
Database: Harmonizome dataset GeneRIF Biological Term Annotations
Set type: biological term
Association: gene-biological term associations from literature-supported statements describing functions of genes
Measurement: association by literature curation

Genes (7):
GADD45A, HES1, PCNA, RUVBL1, SENP6, STAT1, USP7
